GO term: negative regulation of mRNA metabolic process
Species: Sus scrofa
Database: Gene Ontology annotations
Description: Any process that stops, prevents or reduces the frequency, rate or extent of mRNA metabolic process.
Identifier: GO:1903312
Synonyms: down regulation of mRNA metabolic process; down regulation of mRNA metabolism; down-regulation of mRNA metabolic process; down-regulation of mRNA metabolism; downregulation of mRNA metabolic process; downregulation of mRNA metabolism
Parent terms: is a negative regulation of RNA metabolic process; is a regulation of mRNA metabolic process
Regulates: negatively regulates mRNA metabolic process
Child terms with annotated genes: negative regulation of mRNA processing (10); negative regulation of mRNA modification (1); negative regulation of mRNA catabolic process (57)
Aspect: biological process
Evidence codes: IEA electronic annotation

Genes annotated directly (1):
- PTBP1 (polypyrimidine tract binding protein 1): involved in, IEA

Further genes annotated to more specific terms (66):
- GDNF (glial cell derived neurotrophic factor)
- A1CF (APOBEC1 complementation factor)
- DHX34 (DExH-box helicase 34)
- PAIP1 (poly(A) binding protein interacting protein 1)
- SRSF7 (serine and arginine rich splicing factor 7)
- IGF2BP3 (insulin like growth factor 2 mRNA binding protein 3)
- PCBP4 (poly(rC) binding protein 4)
- DND1 (DND microRNA-mediated repression inhibitor 1)
- LARP1 (La ribonucleoprotein 1, translational regulator)
- CSDE1 (cold shock domain containing E1)
- RBM20 (RNA binding motif protein 20)
- RBM47 (RNA binding motif protein 47)
- PABPC1 (poly(A) binding protein cytoplasmic 1)
- FBLL1 (fibrillarin like rRNA 2'-O-methyltransferase 1)
- PRRC2A (proline rich coiled-coil 2A)
- SRSF9 (serine and arginine rich splicing factor 9)
- TIRAP (TIR domain containing adaptor protein)
- NOCT (nocturnin)
- TENT5B (terminal nucleotidyltransferase 5B)
- VIP (vasoactive intestinal peptide)
- BOLL (boule homolog, RNA binding protein)
- MYD88 (MYD88 innate immune signal transduction adaptor)
- TARDBP (TAR DNA binding protein)
- PKP1 (plakophilin 1)
- RNPS1 (RNA binding protein with serine rich domain 1)
- ANGEL2 (angel homolog 2)
- UPF3A (UPF3A regulator of nonsense mediated mRNA decay)
- TENT5A (terminal nucleotidyltransferase 5A)
- FAM76B (family with sequence similarity 76 member B)
- FXR1 (FMR1 autosomal homolog 1)
- PKP3 (plakophilin 3)
- APOBEC1 (apolipoprotein B mRNA editing enzyme catalytic subunit 1)
- TRAF5 (TNF receptor associated factor 5)
- SRSF4 (serine and arginine rich splicing factor 4)
- LRPPRC (leucine rich pentatricopeptide repeat containing)
- IKBKE (inhibitor of nuclear factor kappa B kinase subunit epsilon)
- ADARB2 (adenosine deaminase RNA specific B2 (inactive))
- TENT4A (terminal nucleotidyltransferase 4A)
- U2AF2 (U2 small nuclear RNA auxiliary factor 2)
- THRAP3 (thyroid hormone receptor associated protein 3)
- LARP1B (La ribonucleoprotein 1B)
- IGF2BP1 (insulin like growth factor 2 mRNA binding protein 1)
- LOC102165761 (heterogeneous nuclear ribonucleoprotein U)
- TENT5D (terminal nucleotidyltransferase 5D)
- TENT4B (terminal nucleotidyltransferase 4B)
- NBAS (NBAS subunit of NRZ tethering complex)
- TRAF2 (TNF receptor associated factor 2)
- SLIRP (SRA stem-loop interacting RNA binding protein)
- MEIOC (meiosis specific with coiled-coil domain)
- MAPKAPK2 (MAPK activated protein kinase 2)
- METTL14 (methyltransferase 14, N6-adenosine-methyltransferase non-catalytic subunit)
- AXIN2 (axin 2)
- ZC3H14 (zinc finger CCCH-type containing 14)
- QKI (QKI, KH domain containing RNA binding)
- IGF2BP2 (insulin like growth factor 2 mRNA binding protein 2)
- ELAVL4 (ELAV like RNA binding protein 4)
- DHX9 (DExH-box helicase 9)
- SAP18 (Sin3A associated protein 18)
- TENT5C (terminal nucleotidyltransferase 5C)
- HNRNPD (heterogeneous nuclear ribonucleoprotein D)
- E2F1 (E2F transcription factor 1)
- RBM24 (RNA binding motif protein 24)
- NRDE2 (NRDE-2, necessary for RNA interference, domain containing)
- SRSF10 (serine and arginine rich splicing factor 10)
- EIF4ENIF1 (eukaryotic translation initiation factor 4E nuclear import factor 1)
- YBX1 (Y-box binding protein 1)
